ghrelin receptor binding
Mus musculus, Gene Ontology annotations

Binding to a ghrelin receptor.

Identifier: GO:0031768
Synonyms: type 1 growth hormone secretagogue GH-releasing peptide receptor binding
Parent terms: is a G protein-coupled receptor binding
Aspect: molecular function
Evidence codes: IBA biological aspect of ancestor; ISO sequence orthology; ISS sequence or structural similarity

Genes annotated directly (1):
- Ghrl (ghrelin): enables, ISS; IBA; ISO
